Organism: Homo sapiens
Source: Harmonizome dataset HMDB Metabolites of Enzymes
Set type: metabolite
Association: protein-metabolite associations by manual literature curation
Measurement: association by literature curation

Genes (34):
CPT1A, PNPLA3, APOA1, PNLIP, LIPA, CD36, APOA5, CETP, MTTP, MOGAT2, LIPE, LPL, CPT1B, LIPF, PLB1, APOE, SLC27A1, APOC3, PNLIPRP2, MGLL, CPT2, MOGAT1, LIPG, APOB, PNLIPRP1,
DGAT1, LIPC, CEL, CES1, MOGAT3, APOA4, P4HB, DGAT2, PNPLA4

Gene list: TG(24:0/20:2n6/20:1(11Z))
Link: http://www.hmdb.ca/metabolites/HMDB47418
